Organism: Homo sapiens
Source: miEAA, NPInter mature

microRNAs (16):
hsa-miR-708-3p, hsa-miR-3139, hsa-miR-125a-3p, hsa-miR-423-5p, hsa-miR-3184-3p, hsa-miR-221-3p, hsa-miR-224-5p, hsa-miR-744-3p, hsa-miR-223-3p, hsa-miR-299-3p, hsa-miR-10b-3p, hsa-miR-28-3p, hsa-miR-125b-5p, hsa-miR-532-3p, hsa-miR-10a-3p, hsa-miR-4319

microRNA set: AC007796.1
